Gene set: BL4398 (ARFGEF2)
Species: Homo sapiens
Database: Harmonizome dataset NURSA Protein Complexes
Set type: protein complex
Association: protein-protein complex associations by identification of protein in complex recovered using IP-MS
Measurement: protein complex by immuno-precipitation followed by mass spectrometry

Genes (254):
ACTA1 ACTB ACTC1 ACTG2 ACTL6A AKAP10 ALDOA ANLN ANXA1 API5 ARFGEF1 ARFGEF2 ATXN10 BAG2 BAG6 BLM C4B CBX8 CCAR2 CCT2 CCT4 CCT7 CCT8 CEP170 CKAP5
CLASP1 CLASP2 CNOT1 CSE1L CTNND1 DCD DDB1 DDX17 DDX19A DDX21 DDX39A DDX3Y DDX46 DDX5 DDX52 DDX56 DIAPH3 DNM1L DNM2 DSP ECT2 EEF1A1 EEF1A2 EEF1G EHMT2
EIF2S1 EIF3F EIF4A1 EIF4A2 EIF4A3 ELOA ENO1 EPB41L2 EPRS1 ETS2 EWSR1 EXOSC10 EXOSC4 EXOSC9 FAF1 FANCI FEN1 FIP1L1 FKBP15 FUBP1 GAPDH GAPVD1 GATAD2A GATAD2B GPI
GTF2E1 GTF2I GTF3C5 GTSE1 HAT1 HCFC1 HDAC1 HDLBP HECTD3 HELLS HLTF HNRNPA1 HNRNPD HNRNPF HNRNPH2 HNRNPK HNRNPLL HNRNPM HNRNPU HNRNPUL1 HSP90AA1 HSP90AB1 HSPA1B HSPA1L HSPA2
HSPA5 HSPA6 HSPA8 HSPB1 HSPD1 IARS1 IPO5 IQGAP1 KDM1A KHSRP KIF22 KIF23 KIF2C KIF4A KIFC1 KPNA1 KPNA2 KPNB1 LAS1L LDHA LIN54 LMNA LRRC40 LRRCC1 MAD1L1
MAGED2 MAP2K2 MATR3 MED24 MKI67 MLH1 MSH2 MSH6 MTA2 MTREX MYCBP NACC1 NAT10 NDRG1 NFKB2 NIBAN2 NONO NOP2 NPM1 NUCLEOLIN NUDC NUMA1 NUP107 NUP153 NUP155
NUP160 PARP1 PATL1 PAXIP1 PCBP1 PCBP2 PCMTD2 PDCD6IP PDS5A PFKP PHF8 PHGDH PIAS2 PLEKHG2 PLIN3 PLOD1 PMS2 PNO1 POLD2 POLDIP3 POLR1C POTEKP PTBP1 PUF60 QKI
RACGAP1 RAD50 RANGAP1 RAVER1 RBBP4 RBM39 RBM4 RFC1 RFC2 RFC3 RFC4 RFC5 RFX5 RIF1 RIN1 RPA2 RPL10A RPRD2 RPS27A RPS3 RPS4Y1 RPS8 RUVBL1 RUVBL2 SCAF4
SCAF8 SCYL2 SEPTIN9 SERPINC1 SF3B1 SF3B3 SFPQ SHC1 SMARCA1 SMARCA5 SMARCB1 SMARCC2 SMARCD1 SMARCE1 SMC1A SMC2 SMC3 SMC4 SMCHD1 SND1 STAG2 SYMPK TAGLN3 TARDBP TCOF1
TKT TLE3 TMPO TOP2A TOP2B TOPBP1 TRIM28 TSLIG3B TTK TUBA1B TUBA1C TUBA3E TUBB TUBB2A TUBB4B TUBB6 UBA1 UBA5 UBA52 UBAP2L WAPL WIZ WRNIP1 XPO1 YWHAG
ZBTB21 ZBTB24 ZC3HC1 ZNF589
